# eye morphogenesis (GO:0048592)

Organism: Drosophila melanogaster
Source: FlyEnrichr library GO Biological Process GeneRIF
Set type: genes linked to the term through PubMed papers that mention both

Genes (14):
gl, N, wg, bsk, E2f1, hb, Atf3, Hipk, aop, cindr, dpp, Akap200, ey, toy
